# Vhl (von Hippel-Lindau tumor suppressor)

Organism: Mus musculus
Source: RegNetwork

Targets (18):
Atg3, Cul2, Egln1, Egln3, Elob, Eloc, Epas1, Fn1, Hif1a, Hif1an, Hif3a, Neurl2, Pard3, Pard6a, Prkcz, Rbx1, Ube2d1, Vegfa
